# zinc ion sensor activity

Organism: Nakaseomyces glabratus CBS 138
Source: Gene Ontology annotations
Aspect: molecular function
Evidence codes: IEA electronic annotation

Binding to and responding, e.g. by conformational change, to changes in the cellular level of zinc.

Genes annotated directly (1):
- PHO8 (alkaline phosphatase PHO8): enables, IEA

Identifier: GO:0106219
Parent terms: is a metal ion sensor activity
